Organism: Mus musculus
Source: miEAA, miRTarBase mature

microRNAs (1):
- mmu-miR-202-3p

microRNA set: Ccr7
